prostaglandin transport
Sus scrofa, Gene Ontology annotations

The directed movement of prostaglandins into, out of or within a cell, or between cells, by means of some agent such as a transporter or pore.

Identifier: GO:0015732
Parent terms: is a fatty acid transport; is a icosanoid transport
Child terms with annotated genes: prostaglandin secretion (2)
Aspect: biological process
Evidence codes: IBA biological aspect of ancestor; IEA electronic annotation; ISS sequence or structural similarity

Genes annotated directly (10):
- SLC22A1 (solute carrier family 22 member 1): involved in, IEA; ISS
- SLC22A11 (solute carrier family 22 member 11): involved in, IEA
- SLC22A2 (solute carrier family 22 member 2): involved in, IEA; ISS
- SLC22A6 (solute carrier family 22 member 6): involved in, IEA; ISS
- SLC22A7 (solute carrier family 22 member 7): involved in, ISS; IEA
- SLC22A8 (solute carrier family 22 member 8): involved in, ISS
- SLCO2A1 (solute carrier organic anion transporter family member 2A1): involved in, IBA
- SLCO2B1 (solute carrier organic anion transporter family member 2B1): involved in, IEA
- SLCO3A1 (solute carrier organic anion transporter family member 3A1): involved in, IBA; IEA
- SLCO4A1 (solute carrier organic anion transporter family member 4A1): involved in, IEA

Further genes annotated to more specific terms (2):
- NOS2 (nitric oxide synthase 2)
- LEP (leptin)
